Organism: Homo sapiens
Source: DGIdb

Targets (12):
- SLC25A20 (solute carrier family 25 member 20): TTD
- EHMT2 (euchromatic histone lysine methyltransferase 2): DTC
- ABCB1 (ATP binding cassette subfamily B member 1): PharmGKB
- KCNQ1 (potassium voltage-gated channel subfamily Q member 1): TEND, TdgClinicalTrial
- SCN5A (sodium voltage-gated channel alpha subunit 5): TEND, TdgClinicalTrial
- CALM1 (calmodulin 1): TEND
- CACNA1A (calcium voltage-gated channel subunit alpha1 A): TEND, TdgClinicalTrial
- KCNQ4 (potassium voltage-gated channel subfamily Q member 4): blocker; GuideToPharmacology
- TNNC1 (troponin C1, slow skeletal and cardiac type): TEND, TdgClinicalTrial
- ATP1A1 (ATPase Na+/K+ transporting subunit alpha 1): TEND, TdgClinicalTrial
- IDH1 (isocitrate dehydrogenase (NADP(+)) 1): DTC
- CYP2D6 (cytochrome P450 family 2 subfamily D member 6 (gene/pseudogene)): PharmGKB

Compound: BEPRIDIL
